Organism: Homo sapiens
Source: Enrichr library DisGeNET
Set type: genes associated with a disease
Resource: https://www.disgenet.org

Genes (14):
- SLC2A4 (solute carrier family 2 member 4)
- ACTN3 (actinin alpha 3)
- APRT (adenine phosphoribosyltransferase)
- AMPD1 (adenosine monophosphate deaminase 1)
- HIF1A (hypoxia inducible factor 1 subunit alpha)
- PYGL (glycogen phosphorylase L)
- ATP2A1 (ATPase sarcoplasmic/endoplasmic reticulum Ca2+ transporting 1)
- CPT2 (carnitine palmitoyltransferase 2)
- ACE (angiotensin I converting enzyme)
- PPL (periplakin)
- PYGM (glycogen phosphorylase, muscle associated)
- MADD (MAP kinase activating death domain)
- MSTN (myostatin)
- AMPD2 (adenosine monophosphate deaminase 2)

Set: Glycogen Storage Disease Type V
